Organism: Homo sapiens
Source: DisGeNET, all sources
Class: Disease or Syndrome

Score 0.3 or more (10):
- ADORA1 (adenosine A1 receptor)
- BAD (BCL2 associated agonist of cell death)
- C3 (complement C3)
- CASP9 (caspase 9)
- ILK (integrin linked kinase)
- SOD1 (superoxide dismutase 1)
- SOD2 (superoxide dismutase 2)
- HTRA2 (HtrA serine peptidase 2)
- CYCS (cytochrome c, somatic)
- NDRG2 (NDRG family member 2)

Disease: Transient Ischemic Attack, Anterior Circulation
UMLS: C1527335
